Organism: Homo sapiens
Source: Harmonizome dataset COSMIC Cell Line Gene Mutation Profiles
Set type: cell line
Association: gene-cell line associations by mutation of gene in cell line
Measurement: gene mutation by data aggregation

Genes (427):
PDE8B, CEBPZ, ROS1, AAAS, GLA, ZNF862, EFNB2, MYH11, TUB, CUBN, MDC1, GUCY2D, ACOXL, FUNDC2, OR2T5, CD3G, AACS, ZNF184, COL4A3, TBC1D21, ZNF282, IFI27, STEAP3, ERCC4, ZNF234,
AKIRIN2, PGGHG, STK33, OR5A2, PLEKHA7, COL6A5, DMPK, COG5, RNF123, EP400, PLEKHH2, ABCB8, COL6A1, SGO2, ARHGDIA, SYTL2, SPEN, LRRC8A, METTL13, ATP6V0A4, MYOZ1, DOCK11, MUC4, EML5, KRTAP10-2,
TRIM21, MYBPC3, GOLGA8IP, GIN1, EEIG1, MTCL1, LIMK1, MICA, POLB, HIVEP1, PCDHA5, ASCC3, SMPD1, GDPD2, NUF2, D2HGDH, ZNF423, RGL3, AKAP3, CFAP92, UBE4A, CREB3L3, CYP2A7, GPR179, OR4N4,
IFT25, HAO1, POLK, TNRC18, FOXJ2, RAPGEF4, BRD8, NXNL1, ATM, INCENP, LIN7C, POLE2, PARP14, KIAA1671, SGCG, NOL8, PVR, ST8SIA1, TEX264, REPS1, PAPPA2, BCL9L, RALBP1, DNAH9, MUC6,
GPHRB, TRAPPC4, PARL, PSMD2, PSMD6, MUC16, SLC25A45, EHD2, RAB3C, MAPKBP1, SPATA7, MED12, KIF21B, AK9, LCE3D, DEFB114, KIF23, ZNF528, RASGEF1B, FOXO1, SEMA3D, KATNIP, CAPZB, DNAH17, TTN,
RPS19BP1, ZNF112, IKBKB, TENM2, NID2, SGSM3, RBM22, IZUMO1R, SLC13A4, MXD3, NBEA, NLRP5, PIGR, PLS1, WDR36, TIGD7, ADAMTSL1, OPLAH, PLEKHG4, UTP20, STX17, NPHP1, KMT2D, COL17A1, MUC20,
CSMD1, NOAZFP, KRT1, PGRMC2, PLPP2, KIAA1755, NT5C2, TYK2, NDST3, MIIP, GGH, AHNAK2, AMACR, APC, ZNF226, PALLD, CERS6, HLA-DQA1, DDR1, IL23R, SELENOP, WWC1, SI, ZFP64, SSU72,
WASHC2A, BMP1, PLEK2, ABCC5, ASAP1, FOSL2, NALCN, OTOP1, ABCA6, COP1, UNC5B, PCDHB5, TNR, NFXL1, NPIPB15, SALL1, ALMS1, ITIH2, SPDYE4, GRM1, GGT2P, BRD7, ZNF721, SBF1, SOAT1,
XKR4, ASIC2, MFN1, TMC8, SHANK2, ITGA2B, SPTAN1, ZNF608, SLCO4C1, KBTBD6, PGLYRP3, BCLAF1, PDPR, CTCFL, ARID4A, ATP13A4, VPS13D, FANCI, TMEM106C, TRIM65, CLIP2, ZBTB24, ANAPC7, PI16, KLF3,
HPS3, NBR1, SLC1A5, CDH23, LRBA, AGO2, FKBP5, OTUD3, FAT3, PCDH10, TBC1D9B, ZMYM4, TENM4, CD300E, NHLRC1, PAK5, HTR2B, KRTAP20-2, VPS37C, SECTM1, CACNB2, TSPOAP1, DNAJB12, NMUR1, SMARCAL1,
BRCA1, PRMT6, WWC3, RAB10, NAB2, PKLR, TRMT9B, SKOR1, TMEM67, MIA2, ANKMY1, DNAH10, TAPBPL, ACAP1, TTC21A, TALDO1, GARS1, ATP2B2, SLIT2, AXIN1, HIF3A, ABCA8, NOCT, ROCK2, WWP1,
MOGS, ZNF107, ITGA2, MAGEB5, MSH2, ZNF451, SLC23A2, PPFIA1, CKMT1B, NUFIP2, HSPA2, MFSD6, TBCC, MED11, STC2, RAB32, NLRC3, ZHX2, HOXB1, ITPR1, LRRC3, GBF1, PC, SPAG5, NBAS,
FGA, CFAP43, DOCK9, MED29, ZEB1, FMN2, RANBP2, FGD6, PEX11B, TMEM88, FAM53B, FER1L5, GOLGA2P5, CSNK1G1, GPR107, DHX16, RTL3, CA11, TXNDC11, AGL, TNFRSF11B, FGFR4, RASEF, OTUD4, FBXL2,
MTHFD2L, SLC47A1, B3GNT6, PRR23A, DELE1, PLEC, ACVRL1, NDUFS8, PTGES3L-AARSD1, MRPL58, SLC38A6, TP53, MMP8, NOB1, MAD1L1, VANGL2, FCRL1, PITRM1, HGH1, PMS1, ITCH, UCHL5, MROH1, ZNF410, AARSD1,
COBL, POU5F1, MED13, MIPEP, ZMYND12, AVPR1B, CHSY3, TAP2, LIMCH1, SEMA3C, UGT2A1, TOPBP1, ZSCAN5C, HSPG2, ATF2, EVX1, LAP3, OR5H14, KIF16B, RBM27, FASN, ATP12A, LRRN2, ASAP2, PRPS1L1,
TRIM13, KIAA0408, DLX5, KCNH2, OR10H3, XPO5, OR10G4, NBPF10, LPA, WFDC2, DAPK1, PAX8, CTNNA3, DAXX, ZNF257, ZNF175, ARSA, TLR1, ODAD3, TIAM2, SLCO5A1, MUSK, TIE1, SLC41A1, APBB1,
DNAJC10, TAS2R20, COL10A1, FANCM, UBP1, TSPAN7, ERI1, BNIP2, TOGARAM2, DAPK2, RSAD1, MICAL3, ZNF396, RASGRP2, PIK3C3, MAPT, SNX25, FAM193B, MMRN1, ITGA10, TRAP1, USP1, FBXL6, FREM2, ACSM5,
COL19A1, TAS2R41

Gene list: NB7
Human neuroblastoma cell line. (BRENDA Tissue and Enzyme Source Ontology, BTO_0003439)
